# metal resistance: decreased (diarsenic trioxide)

Organism: Saccharomyces cerevisiae S288C
Source: Saccharomyces Genome Database phenotype annotations

Genes whose perturbation gives this phenotype (2):
- CYC8 (transcription regulator CYC8): null, classical genetics PMID:35123133
- TUP1 (chromatin-silencing transcriptional regulator TUP1): null, classical genetics PMID:35123133

Parent terms: is a metal resistance: decreased
